Organism: Homo sapiens
Source: Enrichr library GeDiPNet 2023
Set type: genes associated with a disease
Resource: http://gedipnet.bicnirrh.res.in/

Genes (59):
- AARS2 (alanyl-tRNA synthetase 2, mitochondrial)
- B4GALNT1 (beta-1,4-N-acetyl-galactosaminyltransferase 1)
- BMP15 (bone morphogenetic protein 15)
- BMPR1B (bone morphogenetic protein receptor type 1B)
- BMPR1B-DT (BMPR1B divergent transcript)
- CASP10 (caspase 10)
- CASTOR3P (CASTOR family member 3, pseudogene)
- CDH23 (cadherin related 23)
- CEP164 (centrosomal protein 164)
- CEP290 (centrosomal protein 290)
- DACH2 (dachshund family transcription factor 2)
- DCAF17 (DDB1 and CUL4 associated factor 17)
- DIAPH2 (diaphanous related formin 2)
- EIF2B1 (eukaryotic translation initiation factor 2B subunit alpha)
- EIF2B2 (eukaryotic translation initiation factor 2B subunit beta)
- EIF2B3 (eukaryotic translation initiation factor 2B subunit gamma)
- EIF2B4 (eukaryotic translation initiation factor 2B subunit delta)
- EIF2B5 (eukaryotic translation initiation factor 2B subunit epsilon)
- ERAL1 (Era like 12S mitochondrial rRNA chaperone 1)
- FAS (Fas cell surface death receptor)
- FASLG (Fas ligand)
- FIGLA (folliculogenesis specific bHLH transcription factor)
- FMR1 (fragile X messenger ribonucleoprotein 1)
- FOXL2 (forkhead box L2)
- FOXO4 (forkhead box O4)
- FSHR (follicle stimulating hormone receptor)
- GALT (galactose-1-phosphate uridylyltransferase)
- HFM1 (helicase for meiosis 1)
- IFT54 (intraflagellar transport 54)
- INVS (inversin)
- IQCB1 (IQ motif containing B1)
- LARS2 (leucyl-tRNA synthetase 2, mitochondrial)
- LMNA (lamin A/C)
- MCM3AP (minichromosome maintenance complex component 3 associated protein)
- MCM8 (minichromosome maintenance 8 homologous recombination repair factor)
- MRPS22 (mitochondrial ribosomal protein S22)
- NBN (nibrin)
- NOBOX (NOBOX oogenesis homeobox)
- NPHP1 (nephrocystin 1)
- NPHP3 (nephrocystin 3)
- NPHP4 (nephrocystin 4)
- NR5A1 (nuclear receptor subfamily 5 group A member 1)
- NUP107 (nucleoporin 107)
- PGRMC1 (progesterone receptor membrane component 1)
- PMM2 (phosphomannomutase 2)
- POF1B (POF1B actin binding protein)
- POLG (DNA polymerase gamma, catalytic subunit)
- PREPL (prolyl endopeptidase like)
- PRKCD (protein kinase C delta)
- PSMC3IP (PSMC3 interacting protein)
- PTH2R (parathyroid hormone 2 receptor)
- RASGRP1 (RAS guanyl releasing protein 1)
- RIN2 (Ras and Rab interactor 2)
- SDCCAG8 (SHH signaling and ciliogenesis regulator SDCCAG8)
- SPIDR (scaffold protein involved in DNA repair)
- STAG3 (STAG3 cohesin complex component)
- TP63 (tumor protein p63)
- USP8 (ubiquitin specific peptidase 8)
- WDR19 (WD repeat domain 19)

Set: Premature Menopause
